# UDP-N-acetylglucosamine metabolic process (GO:0006047)

Organism: Homo sapiens
Source: miEAA, GO Annotations indirect mature

microRNAs (121):
- hsa-miR-101-3p
- hsa-miR-1180-5p
- hsa-miR-1199-5p
- hsa-miR-122-5p
- hsa-miR-1229-3p
- hsa-miR-124-3p
- hsa-miR-1273c
- hsa-miR-128-3p
- hsa-miR-1281
- hsa-miR-129-5p
- hsa-miR-1292-3p
- hsa-miR-1304-3p
- hsa-miR-140-3p
- hsa-miR-141-5p
- hsa-miR-149-5p
- hsa-miR-16-5p
- hsa-miR-181b-2-3p
- hsa-miR-181b-3p
- hsa-miR-183-3p
- hsa-miR-185-5p
- hsa-miR-186-3p
- hsa-miR-199a-3p
- hsa-miR-199b-3p
- hsa-miR-19a-3p
- hsa-miR-19b-3p
- hsa-miR-2113
- hsa-miR-218-5p
- hsa-miR-2277-3p
- hsa-miR-25-3p
- hsa-miR-27b-5p
- hsa-miR-302b-5p
- hsa-miR-302c-5p
- hsa-miR-302d-5p
- hsa-miR-3065-5p
- hsa-miR-30b-5p
- hsa-miR-3129-5p
- hsa-miR-3135b
- hsa-miR-3159
- hsa-miR-3163
- hsa-miR-3194-3p
- hsa-miR-32-5p
- hsa-miR-330-3p
- hsa-miR-335-5p
- hsa-miR-34a-5p
- hsa-miR-34b-3p
- hsa-miR-3529-3p
- hsa-miR-3620-3p
- hsa-miR-363-3p
- hsa-miR-3652
- hsa-miR-3660
- hsa-miR-367-3p
- hsa-miR-3672
- hsa-miR-3675-3p
- hsa-miR-3680-5p
- hsa-miR-3681-5p
- hsa-miR-375-3p
- hsa-miR-383-3p
- hsa-miR-3912-5p
- hsa-miR-4280
- hsa-miR-4282
- hsa-miR-4303
- hsa-miR-4306
- hsa-miR-431-5p
- hsa-miR-4420
- hsa-miR-4430
- hsa-miR-4434
- hsa-miR-4452
- hsa-miR-4463
- hsa-miR-4477b
- hsa-miR-4516
- hsa-miR-452-3p
- hsa-miR-4526
- hsa-miR-4531
- hsa-miR-4644
- hsa-miR-4755-3p
- hsa-miR-4762-3p
- hsa-miR-4768-5p
- hsa-miR-4786-5p
- hsa-miR-485-5p
- hsa-miR-5007-5p
- hsa-miR-504-3p
- hsa-miR-508-5p
- hsa-miR-541-5p
- hsa-miR-548at-5p
- hsa-miR-548av-3p
- hsa-miR-548u
- hsa-miR-5586-3p
- hsa-miR-561-3p
- hsa-miR-5689
- hsa-miR-5691
- hsa-miR-5703
- hsa-miR-590-3p
- hsa-miR-646
- hsa-miR-6511a-3p
- hsa-miR-6511b-3p
- hsa-miR-6512-3p
- hsa-miR-6720-5p
- hsa-miR-6747-3p
- hsa-miR-6751-3p
- hsa-miR-6778-3p
- hsa-miR-6782-3p
- hsa-miR-6784-3p
- hsa-miR-6805-3p
- hsa-miR-6828-3p
- hsa-miR-6833-3p
- hsa-miR-6849-3p
- hsa-miR-6849-5p
- hsa-miR-6862-3p
- hsa-miR-6864-3p
- hsa-miR-6865-3p
- hsa-miR-6873-3p
- hsa-miR-7114-3p
- hsa-miR-7161-5p
- hsa-miR-766-3p
- hsa-miR-767-3p
- hsa-miR-769-5p
- hsa-miR-8055
- hsa-miR-888-3p
- hsa-miR-924
- hsa-miR-92a-3p
- hsa-miR-92b-3p
